Organism: Homo sapiens
Source: Gene Ontology annotations
Aspect: biological process
Evidence codes: IDA direct assay; IMP mutant phenotype

Genes annotated directly (3):
- ACTN2 (actinin alpha 2): involved in, IMP PMID:25433700
- AGTR1 (angiotensin II receptor type 1): involved in, IDA PMID:1378723
- MAS1 (MAS1 proto-oncogene, G protein-coupled receptor): involved in, IMP PMID:16611642

GO term: phospholipase C-activating angiotensin-activated signaling pathway
A phospholipase C-activating G protein-coupled receptor signaling pathway initiated by angiotensin binding to its receptor on the surface of a target cell, and ending with the regulation of a downstream cellular process, e.g. transcription.
Identifier: GO:0086097
Synonyms: angiotensin-mediated signaling pathway via activation of phospholipase C; Gq-coupled angiotensin receptor signaling pathway; phospholipase C-activating angiotensin receptor signaling pathway; PLC-activating angiotensin receptor signaling pathway
Parent terms: is a phospholipase C-activating G protein-coupled receptor signaling pathway; is a angiotensin-activated signaling pathway
